Organism: Mus musculus
Source: Gene Ontology annotations
Aspect: biological process
Evidence codes: IBA biological aspect of ancestor; IDA direct assay; IEA electronic annotation; ISO sequence orthology; ISS sequence or structural similarity

Genes annotated directly (12):
- Errfi1 (ERBB receptor feedback inhibitor 1): involved in, IEA
- Aqp1 (aquaporin 1): involved in, ISS; IEA; ISO
- Ybx3 (Y box protein 3): involved in, IEA; ISO
- Ninj1 (ninjurin 1): involved in, IDA PMID:37980412
- Wnk3 (WNK lysine deficient protein kinase 3): involved in, ISS; IEA; ISO
- Wnk1 (WNK lysine deficient protein kinase 1): involved in, ISS; ISO; IEA
- Rcsd1 (RCSD domain containing 1): involved in, IEA; ISO
- Pck1 (phosphoenolpyruvate carboxykinase 1, cytosolic): involved in, IEA
- Stk39 (serine/threonine kinase 39): involved in, IBA; IEA; ISO
- Oxsr1 (oxidative-stress responsive 1): involved in, IBA; IEA; ISO
- Epo (erythropoietin): involved in, IEA; ISO
- Slc2a1 (solute carrier family 2 (facilitated glucose transporter), member 1): involved in, IEA

Further genes annotated to more specific terms (21):
Mir99a, Xrcc5, Mir7b, Mir29b-1, Mir100, Mir30b, Akt1, Mir204, Mir9-3, Akr1b1, Mir451a, Mir29c, Mir434, Mir29b-2, Mir9-1, Slc12a1, Xrcc6, Fxyd2, Mir9-2, Mir137, Fbp1

GO term: cellular hyperosmotic response
Any process that results in a change in state or activity of a cell (in terms of movement, secretion, enzyme production, gene expression, etc.) as a result of detection of, or exposure to, a hyperosmotic environment, i.e. an environment with a higher concentration of solutes than the organism or cell.
Identifier: GO:0071474
Synonyms: cellular HOG response; cellular hypertonic response; cellular response to hypertonicity
Parent terms: is a hyperosmotic response; is a cellular response to osmotic stress
Child terms with annotated genes: cellular hyperosmotic salinity response (22)
